Set: lateral ventricle (part 2 of 2)
Species: Homo sapiens
Database: Harmonizome dataset HPA Tissue Protein Expression Profiles
Description: An internal cavity in each cerebral hemisphere that consists of a central body and three cornua including an anterior one curving forward and outward, a posterior one curving backward, and an inferior one curving downward. (BRENDA Tissue and Enzyme Source Ontology, BTO_0000879)
Set type: tissue
Association: protein-tissue associations by differential expression of protein across tissues
Measurement: protein expression by immunohistochemistry

Low expression, continued:
NADK, SLK, TRPC4AP, PCARE, UBFD1, CREBBP, MYO18A, CARD6, ATP13A5, SPACA9, PCDHA4, SYNE4, PGBD3, ERCC6-PGBD3, SPATA32, C12orf43, KMT2A, UCP3, B4GALT1, SNX1, NAIP, TDO2, SMAP1, ZBTB3, POMP,
STX17, SCYL3, CCDC12, TMEM61, ABCB8, SMLR1, CEP20, FERMT1, AADACL4, GCN1, SPON2, LMTK2, RRP8, TRIM56, ZNRF1, ILK, LOC102723452, DCAF1, TSG101, PSMB9, TTLL9, PARD6B, SGPP1, P4HA2, ATRN,
ABCA7, PLEKHA4, ZBTB8B, DMRTA1, ACAP1, INSR, SNAP47, AS3MT, DAP3, TMPRSS12, STX8, SERP2, SERP1, AGK, MRPL30, DYDC1, CD300A, LRIT2, EXOSC1, SBNO1, PTPN9, MICALL2, EIF6, PLEK2, PTPRK,
DNAAF6, LRRC3B, ARRDC1-AS1, ZNF266, RNF215, HTRA1, DHFR, CIAPIN1, UBALD1, RSPH3, EFNB1, EIF4E, SRPRB, SELENOH, EIF2D, EMID1, PIERCE2, MSRB2, RMDN3, HYCC1, KAAG1, ZNF76, TCP11L2, MRPL15, TCEAL2,
RBBP8NL, ELF4, ARMC1, ASTE1, MYSM1, SH3PXD2B, HJURP, KCNJ15, LIF, HAUS3, RAPSN, TRIR, TUFM, GON7, LMBRD2, SHMT2, ARHGEF11, SGSM2, DERL1, CYSLTR2, EIF2B5, JMY, PIK3C2A, EXD3, BRAF,
AKTIP, DNAJC16, NAA40, CST9, EEF1AKMT1, ALG5, GFI1, DMBX1, GTF3C1, GRAP, TPMT, PA2G4, MINAR2, LOC100128398, KCNN2, KIFC1, ELOVL1, FASLG, DNAAF1, STK32B, SNAP23, AP1M1, SPAG7, INPP5A, OCSTAMP,
SLC17A3, IZUMO2, COQ7, NOL10, ATXN7L1, ZNF839, CLTB, LOC100653057, TMEM121, SSTR2, CARD19, PAIP2, C1orf185, GPLD1, DDIAS, SPATA12, IGF2BP2, PHIP, SLX4IP, RB1, IFT54, IFIT1, ODR4, ATP9B, STRN3,
PEX3, ISX, LRP5, DPPA5, DKK2, IFT22, GRAMD4, MTRR, CCIN, LOC102725513, SUDS3, MAGEE2, RET, ELOVL6, LLGL2, ATAD3B, ATAD3A, MOB1A, MOB1B, SNX33, NUDT9, ROPN1, CAGE1, TEAD3, TMEM252,
DHRS7, PDE8A, TRIM22, ITGBL1, IL36RN, BCAS4, MRPL19, LIG3, RIIAD1, TMTC1, ANGPT4, KLK10, ZNF668, PMS1, PCDHGA1, UBAP2, GHDC, ZNF548, TMEM196, COQ4, CXXC1, STX3, PGBD2, TCEA1, RBBP5,
RIMS1, LRBA, TRARG1, SEPTIN14, IQGAP1, SPPL2A, PUS7L, TTC38, NAF1, FES, BICDL2, MYH15, MINK1, DIRAS1, KCTD19, AGAP2, LDHD, MOSPD3, C10orf71, KCNJ10, TRAF3IP3, RPS6KA1, PTK6, OR2W3, MIMS2,
TNPO3, OR6K3, NUBPL, OCRL, SUCLG1, ZNF791, OSGIN2, PTPRQ, SLC9A9, SLC6A5, RAET1E, CHST12, PPEF2, ANKRD50, DENND2A, LOC101928168, TESC, DZIP1L, LOC101928623, PRCC, SYT5, EI24, AHDC1, LAGE3, SH3BP1,
PDCD1LG2, PIK3CA, ADGRF3, DUT, RAB6A, ZBTB26, TMEM9B, FAM241A, TRIM26, CDYL, CLSTN3, UNG, IL36A, LETM1, MC4R, KCTD9, GCNT2, CDHR1, JAK2, AK8, RNMT, SOCS5, MIR224, LARP6, DDI2,
PRKAB1, RAPGEF1, DSG2, CCDC57, ZNF768, LGR6, CCDC85B, KRT38, RTP4, PINK1, C12orf57, DTHD1, ANKUB1, MVP, FNDC9, EDEM2, CFAP96, NPIPB15, GTPBP1, ZFP30, DGKH, ALDH1B1, MAD2L2, GAN, TTBK2,
CPAMD8, HDHD5, ETFA, SPIRE2, LAP3, DPP10, ATP8B2, SELENON, MRPL36, LFNG, C12orf76, ANXA4, WDR47, KASH5, SHISA5, XPA, NOSIP, FXYD5, FLJ32790, ADAMTS7, ZBTB14, POLD2, TRIP11, JAKMIP2, UTP25,
CLSTN1, ARL6IP6, TOM1, LSM12, EFCAB3, SCD, MAS1L, ERAL1, ROBO3, GNG5, PPP2R5E, CHIC2, CHIC1, ANAPC1, TRMT10C, WDFY4, FHL5, FNDC3A, FBH1, SERAC1, PPP6C, PKNOX2, RRP36, NFKBIB, ROR2,
PKD2L2, PCBD2, LIPC, EPS15L1, RALBP1, CABP1, TSSC4, ANKRD61, CDH3, PUM1, DHTKD1, RPS4Y1, RPS4X, MDFIC, TGIF1, NAPEPLD, TET3, KRABD2, OXER1, RGPD1, CCDC88B, OBI1, TXLNA, PARK7, MRPS23,
DENND6B, THAP11, ARHGAP40, TRAPPC6B, GPN1, NPIPB11, LGR5, ICA1, ISM1, RAB6C, NPIPB8, IRF2BP2, GPR174, TIMP4, MYOM3, FAM228A, LOC113230, PUS10, C12orf75, XPNPEP3, USPL1, ATP13A1, HTT, RGL3, SIX4,
COPE, IL40, TOX, ZNF436-AS1, CCNB3, RPUSD4, RUFY4, PUS1, RAP1GAP2, AASDHPPT, HUNK, CRYBG1, JCAD, TMED8, SYCE3, COX5A, PLGRKT, ZBTB1, NUSAP1, NDUFAF6, GSR, ITFG2, SBF2, RTF1, NUDT17,
CALHM4, KDM3B, DNAJC27, GGA1, HIKESHI, METTL1, IGF2BP2-AS1, TIMP2, SIN3A, SLC16A14, PLPPR3, RNASEH2B, SGMS2, PLEKHM1, HINT3, CFDP1, AKAP17A, KNTC1, ZRANB3, MAGEB4, CTDSP2, OXTR, AGTPBP1, WFDC1, DOK4,
SLC9D1, PSMD12, FRMD5, PRKD3, ESYT2, F3, ECHS1, CEP57, SLC11A1, FRMD4B, MYO9B, NPB, MAPRE1, COPG1, ZNF219, PLEKHA1, C1orf94, BCL7B, TMEM200A, INTS15, PKP1, LOC102723788, STEAP2, CERS3, RSF1,
TNRC6A, CFAP53, RPLP2, ITGB1, GLRB, WNT16, CDC73, CLK3, PRKACA, CEP290, TRMU, TMTC4, ICE1, RNF150, TLK1, WNT10A, HIPK1, PYROXD1, ADSS2, KIF9, TTC31, RFC2, NFYB, NLRX1, KIF17,
AVPI1, PIR, PRPS1, NMNAT2, PRKAR2A, RSPO1, SYAP1, CATSPERT, MECR, LDHAL6A, SYT2, DUSP16, ASH2L, CATSPER2, OVCH1, LIMA1, ZNF268, ZNF669, LY75-CD302, DRICH1, MAP1S, PMPCB, MROH2A, HDAC9, GTF2A1,
ELMOD2, S100A10, ANKRD18B, ZSWIM1, DRG1, OIT3, SGCZ, ADAMTSL5, PLD2, SCD5, GTSF1, ANKRD18A, SAPCD2, PACSIN3, GFM1, ITPRIPL1, GPR4, TTC8, RBM18, ZSCAN23, SNAPIN, VCF2, HSD17B12, NXPH1, TMEM116,
ARHGAP33, PLXNB2, ADAM17, NDUFAF2, ZDHHC11B, ZDHHC11, GABPB1-IT1, GGN, DNAJC18, DEXI, EIF4EBP3, KCNA6, STARD4, GFRAL, ZNF462, ZNF277, CLIC1, MRM3, CEP44, ATP10A, LITAF, TANC2, CSDE1, DPM1, GOLPH3,
GRK2, PAXX, CLTA, NLRC4, ZMYM5, RTP2, SGSH, PSTK, GAB4, SETD9, ZBTB21, MRPL39, NEURL1B, OR6B1, PRRG3, HLA-E, ALYREF, SNX2, ZNF688, KCNS2, MRPS15, SCLY, ADORA3, ENGASE, SURF1,
CD2AP, RGL2, SNX18, OR51M1, AADAT, PLEKHA5, FNDC4, ZIK1, FOXP2, TNIP3, ZFP57, RTL9, TRIM21, ZNF81, TM2D2, INCA1, FBXW10B, YIPF4, PCDHB1, GORAB, GET3, TXN, B2M, RAPH1, IGF2R,
SLC9B2, FAM217A, PIGG, NPIPB3, NPIPB4, SMARCAL1, PRAM1, VDAC2, RIOX2, MTMR10, PRDX5, SFMBT1, ZC2HC1A, TAF1A, RHPN2, SPMIP3, FRMD6, RFC5, TIPARP, ZNF397, KCNN3, EIF5B, ROPN1B, FAM209A, PTCH2,
RGPD5, RGPD3, RGPD4, C6orf62, NHERF1, MAX, RHBDL1, COPB2, CDH4, LINC01164, IGF1R, EVI5L, MPP7, SH3TC1, SPRING1, IGSF9B, HSD17B8, DEPDC4, GAREM1, FFAR3, DIPK2B, SUOX, SKA2, NMRK1, HACL1,
KANSL2, KDM7A, SSX7, SSX5, SSX3, SSX1, HDAC8, LRRC74B, NME7, ZNF324B, DYRK1A, ERRFI1, MLPH, SDHD, ST13, MCL1, LINC01549, TIMM21, ZNF350, SLC66A1LP, SLC35A2, BAG4, PXT1, BHLHE23, KRTAP27-1,
EIF4EBP2, RELA, RNF170, KIF1B, ZNF526, M1AP, RPL32, PRDM4, IFNLR1, SPMIP10, APOBEC3C, TMED1, ABHD11, ZBTB44, AK9, FAM120AOS, SENP8, RNF103, ZDHHC7, PCDH17, SGK1, TRIML2, NOA1, CASP7, ZNF830,
UBE2H, NIPSNAP2, HJV, IKBIP, GIN1, LRCH1, MAGED2, HDGF, OR1S1, OR1S2, IQSEC2, MRPS24, LAMP5, CCDC171, OGFOD3, PPP1CA, CCDC159, KIAA0319L, CIMAP3, PYGO2, RNF38, PRAME, RETREG2, COQ3, TOR1AIP1,
IGSF11, SCNM1, OR5A2, JUND, TMEM247, IGF2, CDC42SE1, BCL2L11, INTU, ADAMTS9, KIAA1671, PPP1R14D, TOP3A, SLC30A6, FEN1, LIG1, SFXN2, PRKRIP1, LHFPL4, ZNF326, SLC6A15, IRF7, ILRUN, ARFGAP1, CAMSAP1,
SCAPER, CNBD2, RAD23A, WDFY1, ARFRP1, ZNF296, PDIA5, SUPV3L1, RP2, SKA3, PDCL2, KHDC3L, TRAF6, SMYD4, TLN1, TUBB1, ZBTB39, PPHLN1, TFAP4, ZNF619, IQUB, SNAPC4, PVRIG, RAD9A, SLC39A3,
JMJD4, BORCS5, CCDC15, RPIA, CDC25B, CCDC180, VPS16, EPHX2, LTBP4, TNIP2, TNS3, CDKL4, POR, ADD2, LINC01558, PEX26, TBC1D2B, ZNF391, DERL2, MRTFA, NBEAL1, PAK1, PCNA, ATP5IF1, FBXL20,
HECTD2, SCYL2, PPFIA1, SRFBP1, TFB2M, MTMR3, MYT1, VAMP5, EIF1AX, EIF1AY, IPMK, ZNF341, OR13D1, TRIM58, PFN3, CHURC1, CRISPLD1, FAM186A, CREBL2, TRAK2, PSMB1, ELK4, PCDH8, AJM1, ZBTB17,
PMVK, RAMAC, RPL13, OR4X2, FBXO27, DHDDS, AGBL5, DMRT2, SNF8, WDR64, KANSL1L, VRK2, SIGIRR, BAK1, C15orf32, RRAS2, C11orf24, TP53I3, C19orf38, MRPL44, ZNF358, GRP, MRPL54, ZBTB37, ZNF276,
MRPL11, CTCF, DIRAS3, MSX2, CD244, AARD, SLC36A1, DCAF5, CADM1, AIFM1, LRRC45, ETV4, SURF2, COA7, TRDMT1, UBC, PUS3, NT5DC4, ABCB7, NTN1, BEND4, TBC1D13, GAR1, NME3, PIKFYVE,
ZFHX3, AIM2, SWT1, LOC102723702, PAQR7, CTXN2, SLC30A7, GTPBP2, MRPL53, IL17RD, PDP2, IL17RE, CHST11, MYH9, YPEL4, RECQL4, VSIG2, UNC13B, CISH, P4HB, PRODH, TIAM1, GPC5, NMT2, CLK4,
FAM219A, MARCHF8, MRPS12, DISC1, LZTS2, OR2K2, CCK, NFIC, ALB, IQCK, GASK1A, ENHO, CFAP97, PMPCA, HOXA1, DCTPP1, TMED3, FAM167A-AS1, CD300LD-AS1, SCGB2B2, INSRR, CLXN, MPPE1, WDR33, WDR5B,
DCAF4L2, PDIA6, AOPEP, PTPN4, SMG7, TRIM35, CEMP1, BAALC, ATPAF2, PADI3, ZNF655, SMAD4, KHDRBS1, CCRL2, TRIM28, SYF2, MCCD1, TBC1D4, ICMT, OR4C3, RNF157, CCDC71, TXNRD2, GCSAML, OR5L1,
OR5L2, TCF20, CCDC34, BMAL1, KCNJ2, LIAT1, H1-3, WRAP73, SH2D3A, GSDMB, IMPA1, TXLNG, RAB17, SALL3, COLEC11, IQCJ, IL4I1, ABRAXAS2, LRRC27, ITPR3, NLRP5, ISLR, LPAR5, PRPF18, C17orf75,
AQP3, COA4, PARG, PROSER2, RPGR, URB2, API5, PCDH12, RCN3, TMEM25, CCDC170, TMEM51-AS2, FSTL4, UBE3C, MMAA, GGCT, MAP10, ARHGEF18, SLITRK6, KIF2C, MAP2K3, PLPP3, AHSA2P, CDH1, SPATA24,
FAM174C, PSME4, MCCC2, CCT6A, SCRIB, CNR2, GCDH, TGDS, KIF7, AACS, FOS, CDCP1, CRYZ, LOC101928195, ANKHD1-EIF4EBP3, ANKHD1, FUOM, MARK1, C18orf63, COL24A1, DEMA1, MUC1, ALG1, THEM4, ATG12,
ALDH1A3, RANBP3L, WFIKKN2, DRC4, DLGAP4, RSPO3, SPMIP8, VANGL1, BTBD7, GPR88, PPWD1, IL7R, ZNF19, ADCY6, MRI1, TES, MRPL13, OTP, CDAN1, PNKD, PLPBP, CDIN1, PLCXD2, CCDC13, ACOT2,
ACOT1, SIT1, PROZ, CNTLN, C22orf23, SLMAP, ANAPC15, SPTBN1, DBNL, CYGB, RIC8B, FOXN3, CYRIB, SLC16A1, DCAF4, DAPP1, SS18L2, TRIM25, OMA1, TTF1, VASH2, TXNDC15, SMOX, SERTAD4, PBDC1,
LOC102725415, METTL18, SIRPB2, PDCD5, ACSF2, TIGD6, TSPAN6, DPY19L4, GJD2, AGAP4, AGAP9, AGAP11, MEIS3, CENPM, UPK3B, PARVA, C5orf24, CCL17, LOXHD1, PISD, OTOR, PTRH1, GPR152, CXorf38, NAGPA,
DSE, DNAJC13, LMNTD1, LRTOMT, LIMK1, RPGRIP1, PTAR1, TBC1D9B, MIDN, ZNF527, MBD1, ING5, CFAP221, SMIM19, AP1AR, OR5T1, ZNF513, BRD7, RPL35, MAPK13, ATP6V0D1, HBS1L, CCDC157, DBT, RPS23,
PRORP, HS1BP3, SYNC, FKTN, WFDC5, DUOXA2, ZRANB1, ZBTB24, C1orf174, TROAP, SS18, NSL1, LOC102723473, MTHFS, ITGB7, VPS53, KRT86, ERP44, METAP1, ABHD4, DHX57, CAPZA1, CLDN5, TBC1D21, COL5A1,
MAPKAPK5, OSBPL11, PTGDS, CDK12, TRUB1, TMEM232, SNX17, TSPO, WDR87, AGPAT2, RNF145, CTBP2, WNT9A, CXADR, CHADL, REV3L, STAU2, NFS1, SUB1, ATP5PO, ZNF322, SNORA41, FKBP7, DNAJC24, FASTKD4,
HNMT, TREM1, IFNG, CSF1R, MAP3K6, ATP6AP1L, TRMO, SCG2, CYB5D1, ARHGAP31, TMEM165, PPCS, PRRG2, RANBP6, CALHM5, NOL4, VPS11, HLA-DPB1, DEFB118, CYCS, CORO7, PTPN20, LSM6, PDRG1, LOC102723826,
OPN3, CEBPB, PIK3C3, MAU2, SPART, MBD4, KLK14, ZNF467, XKRX, FAM167A, PROCA1, SLC43A3, BTBD3, GANC, MAP3K11, CORO7-PAM16, KATNBL1, TBC1D2, OR51T1, MMP25, CCDC112, BBS4, FREM2, RIPOR3, SLURP1,
S100PBP, NT5E, EXOSC2, TRAPPC8, MKS1, CXCR1, ASB7, TPBG, RAC3, RUFY1, SEC24D, TRUB2, MAN2A1, PSMB8, RB1CC1, DTNB, ASS1, MKNK2, SSTR1, TRIOBP, HMGB1, ABHD1, KCNA2, YOD1, USP4,
ZAR1L, TEX14, PHTF2, EML4, MRPL22, MT-CO3, ANAPC16, DCTN2, B4GALT2, TLR3, DPH2, LRRC69, BNC2, PCDHGB3, ADD3, RBM6, SVOP, SETBP1, SPATA31D4, SOS1, FBXL14, AZI2, VASH1, CCNI2, CHST9,
MFSD12, BNIP5, CBR4, NUDT16L1, TRIM61, TMEM168, HSPA14, WDFY3, ALG2, CHMP4C, EEF1D, NMS, CFAP157, TMEM132C, ITGA6, CMC2, PSMA3, ACER2, GAL3ST1, SSR3, LOC729173, TTC17, ESAM, ATP6V1A, SEMA4C,
LYPD6B, EDARADD, NAP1L3, STOML2, ABCC3, GLIPR1L2, KIAA1217, HSCB, GRAPL, RIPK1, SEPHS1, STMN4, TUBA4A, SRPK3, TTLL3, CCAR2, MPRIP, CCDC160, AARS1, SLC39A6, SCTR, AP3B1, BZW2, CLCC1, MIEN1,
GEM, IFT56, FIRRM, GPR50, SHC1, LOC100652824, KLHL8, PODNL1, SARS2, GIPC2, GFPT2, TEX35, EHMT2, GADD45GIP1, NOAZFP, MARVELD2, LOC100129603, ITPKC, CAP1, GGT7, CYTH1, CCDC138, CLMP, NUDC, ZNF165,
ANKRD27, ANKZF1, YPEL1, YPEL3, YPEL2, ERAP2, ARK2N, IFT122, BTNL9, ATP13A3, RILP, STAC2, NTN4, GSTO2, ESPNL, RHBDD3, TRIM71, SCAI, MROH7, ASXL3, FGD4, ZNF490, SLC38A12, RPS15, MAPDA,
SNAI3, RABAC1, ACSF3, ZNF286B, AKIRIN1, PTPRD, SEC31B, C1GALT1C1, ZNF766, CCDC136, SNX11, ARL2, AXIN2, PTER, PTPMT1, CRTAM, RBM47, IL33R, HOXC8, DGLUCY, CHKA, MRPS5, ARHGEF3, REXO1, DALRD3,
SOCS3, VPS9D1, FBXO33, SFRP5, PFDN4, PAPSS1, JAML, NFYA, LRCH4, MYMK, TRIM15, POLR3E, ZNF185, SH2D1B, HIC2, DEPTOR, NPR3, NAGK, GLCCI1, KIAA1143, PCMTD2, THEMIS2, C3orf38, POLR3B, TMEM233,
PAF1, GRIP1, PRRT3, BACC1, LRRC37B, ACBD4, IQCB1, REX1BD, NMRAL1, ARHGEF35, ACOX2, C7, GALT, MED20, CCDC144A, C3orf52, ILDR2, PGLYRP4, ZPR1, CTNNB1, ATAD2, GAPVD1, SLC22A7, KLC4, CIMIP2A,
OR8K1, MAPK8, ANKRD13D, TNFRSF14, BCL9L, MGC34800, CCDC70, ERCC6L, HPGD, MYO1B, OR5V1, GOLGA1, ZNF484, AAR2, PCCA, SLC30A1, MYNN, FHDC1, GTF2H3, ROCK1, BOD1, BOD1L2, CARMIL2, TIFA, ZNF569,
RAVER1, ARHGAP32, ATP2B3, JRKL, EIF3E, SULF1, ATAD1, PDXDC1, ABCC10, FOXS1, MRNIP, CRBN, RAPGEF5, WDR24, BNIP2, ATXN7L2, BCAM, TM2D1, PRPF6, TCAF2, YARS2, USP21, ZNF30, C1orf54, PPP2R3C,
NAT8, ZRSR2, CPEB4, MCUB, CDC42BPG, ZSWIM6, NBEAL2, QTGAL, SUPT5H, TRAPPC5, CGN, GPER1, NUTF2, CLINT1, SLCO5A1, DUSP28, GATB, SRRM3, CD300E, FRMD3, SMCO3, KLHL26, FCSK, ENO1, CABCOCO1,
HSBP1L1, ENOSF1, NAXD, CSTF3, PCDH18, ZNF90, TMEM51, ZNF665, GPRC5C, ZFYVE27, PIWIL3, ACKR3, SOX7, ILDR1, PICALM, ZNF362, TM6SF1, LILRA4, LOC100506127, TREX2, SAC3D1, EPCIP, TMEM225, C1orf220, ALCAM,
MAF1, C2CD3, RPL23, REDIC1, ZNF217, ARFIP2, NPIPA5, NPIPA7, NPIPA1, NPIPA3, LRRC17, VWCE, IFNGR2, EID2B, STK38, GNA13, S100Z, ABCB6, MND1, LURAP1, GALNT12, CD47, ARFGEF2, RAP1A, WNT2,
GOLGA7, GOLGA7B, PIGX, RIC8A, PCDHB8, LSM5, CDKN3, C8orf44-SGK3, SGK3, ACSM6, ACTR6, FAM114A2, GNAL, ACAP3, RNF128, WNT8A, SLC25A17, EPHA6, UAP1L1, ZSCAN32, SWAP70, POFUT1, SYTL1, PTS, FBXO7,
JUP, SLC6A6, MIS18A, PPP6R1, VPS18, PITX1, NXNL1, DEFB131A, SNHG28, ARHGAP18, CENPE, SHROOM3, MRAS, MAB21L4, CLDN3, PLAU, PRR23E, PP2D1, ACAD8, MCRS1, PRM3, TSC22D4, GCC2, BTN3A1, IKZF2,
CCDC158, GYS1, ERCC6L2, CCDC28B, CAPN8, DTNBP1, TMEM237, MIB1, PNPLA1, EMCN, POLR3H, CLEC2D, SHISAL2A, UNC13A, FAM161A, HAX1, ZMYM4, PXMP4, ABRA, POLR2I, CDC42EP2, ITPRID1, CBLC, NQO2, RRN3,
GDPD2, ARHGAP39, OR51E1, SETD5, PRDX4, SNUPN, ZNF207, CYP4Z1, FCRL5, MCRIP1, RALB, SLC9B1, DBNDD1, WDR89, GIPC3, FSBP, IL4R, ACER1, RGS6, TARS1, HDHD2, COPZ2, ZC3H6, GRXCR1, SUFU,
LINS1, HTR1F, PPP1R21, DEFB125, TSPAN12, PSMD8, FLACC1, EIF2B3, LHX6
